Set: vapa
Species: Homo sapiens
Database: Harmonizome dataset GeneRIF Biological Term Annotations
Description: VAMP (vesicle-associated membrane protein)-associated protein A, 33kDa. The protein encoded by this gene is a type IV membrane protein. It is present in the plasma membrane and intracellular vesicles. It may also be associated with the cytoskeleton. This protein may function in vesicle trafficking, membrane fusion, protein complex assembly and cell motility. Alternative splicing occurs at this locus and two transcript variants encoding distinct isoforms have been identified. [provided by RefSeq, Jul 2008] (NCBI Entrez Gene Database, 9218)
Set type: biological term
Association: gene-biological term associations from literature-supported statements describing functions of genes
Measurement: association by literature curation

Genes (7):
GLTP GPS2 IFITM3 RSAD2 VAPA VAPB ZFYVE27
